Organism: Homo sapiens
Source: Harmonizome dataset Pathway Commons Protein-Protein Interactions
Set type: interacting protein
Association: protein-protein associations from low-throughput or high-throughput protein-protein interaction data
Measurement: association by data aggregation

Genes (9):
UBC, HNF4A, POLE, SF3B4, E2F1, POLR2G, PRAME, SP3, SLC29A1

Gene set: STK19
serine/threonine kinase 19. This gene encodes a serine/threonine kinase which localizes predominantly to the nucleus. Its specific function is unknown; it is possible that phosphorylation of this protein is involved in transcriptional regulation. This gene localizes to the major histocompatibility complex (MHC) class III region on chromosome 6 and expresses two transcript variants. [provided by RefSeq, Jul 2008] (NCBI Entrez Gene Database, 8859)
Link: http://www.ncbi.nlm.nih.gov/gene/8859
